Organism: Homo sapiens
Source: Gene Ontology annotations
Aspect: biological process
Evidence codes: IEA electronic annotation; IMP mutant phenotype; ISS sequence or structural similarity

Genes annotated directly (2):
- FGF10 (fibroblast growth factor 10): involved in, IMP PMID:19102732
- OPRK1 (opioid receptor kappa 1): involved in, ISS; IEA

Further genes annotated to more specific terms (5):
TIFAB, AQP1, NEUROG1, DCANP1, PPP3CA

GO term: regulation of saliva secretion
Any process that modulates the frequency, rate or extent of the regulated release of saliva from a cell or a tissue.
Identifier: GO:0046877
Parent terms: is a regulation of digestive system process; is a regulation of body fluid levels; is a regulation of secretion
Regulates: regulates saliva secretion
Child terms with annotated genes: positive regulation of saliva secretion (2); negative regulation of saliva secretion (3)
